Transcription factor: ZNF217 (zinc finger protein 217)
Species: Homo sapiens
Database: ChEA3 tissue library, colon
Content: genes co-expressed with the factor in samples of this tissue

Co-expressed genes (299):
CD2AP, KLF3, TGOLN2, SP1, UBR2, NCOA2, KMT2E, IQGAP2, DYRK2, APAF1, RPS6KA3, ARFGEF2, RC3H1, CTNND1, SOS2, LY75, ARFGEF1, CRYBG1, PPM1A, TMEM131, MBNL3, GPBP1L1, ATP11B, ATP8B1, FAM117B,
KIAA1671, LCOR, PAG1, ERBIN, HIPK1, FNIP2, FEM1C, FZD5, BRWD3, TRAPPC10, ACTR2, SPG11, ACOX1, PPARA, EP300, IPMK, DUSP16, SNX30, FARP2, BICRAL, DSC2, KMT2C, DDX17, RALGAPB, PARP4,
SORL1, EML4, SH3BGRL2, PTBP3, KHNYN, RAB11FIP1, TUT7, GFPT1, PUM2, LNX2, ETV6, ATP8A1, HECA, OSBPL11, IGF2R, EEIG2, NBR1, ZSWIM6, PIK3C2B, FOXO3, ANKHD1, PHLPP2, FRYL, DSG2, PHKB,
CD164, CTB-78O21.1, PANK3, FMN1, RALGAPA2, KDM6A, INO80D, MBOAT1, MYO1D, ATP1B1, CDH1, AFDN, C2CD5, KIAA0232, PWWP2A, TET3, CLMN, AFTPH, SPDYE16, KDM1B, MAP3K2, NIPBL, MGAT4A, STK17B, PPM1B,
ATXN7, GCC2, CDK19, NRIP1, DNAJC13, PRKAA1, HNF4A, SETD2, RBM47, CDH17, XIAP, EIF4EBP2, HEATR5B, CPT1A, HIVEP1, STRN, FBXO34, KDM7A, RAB11FIP4, USF3, LGR4, TEP1, ITSN2, NCOA3, VPS13D,
ZNF33A, SLC35D1, SHROOM3, PTPRJ, GNAQ, RSBN1, NCOR1, CCDC186, CNOT1, IQGAP1, TM9SF3, KIF13B, MAGI3, AP1G1, PRR14L, EFCAB14, DNM2, PSEN1, ROCK2, EDEM3, CDC42SE2, DMXL1, MYH14, EIF4G3, CHP1,
DYRK1A, BMP2K, TRAK1, RASA2, LATS1, SLC35F5, RP2, POF1B, ARHGEF11, SLC25A24, ZKSCAN1, SPTBN1, MED14, LRP1, VPS13C, DSP, KDM4C, CORO2A, ZFC3H1, MXD1, AHCYL2, AKAP9, ELF1, PFKFB2, RREB1,
SMCR8, IFNK, DOP1B, SLC30A1, KIF16B, ZBTB38, SIPA1L1, SATB2, SACK1B, NET1, PLS1, CHD9, XRN1, NCOA4, TRANK1, MYO1E, TAB2, BOD1L1, ACAP2, ARHGAP42, MYO5B, BLTP1, PTPRF, ATP10B, ASAP2,
MTND4P23, DENND1B, KMT5B, ACSS2, RAVER2, GAB1, ANKH, SEMA5A, ATP2B1, SLC41A2, PLCE1, EPCAM, FCHO2, ASH1L, ARHGAP32, AFF4, CASK, SERINC5, FAM120A, ZC3H11A, KIF3B, AKAP13, XK, N4BP1, RP1-315G1.1,
EPB41L4B, PICALM, ZNF91, RAB22A, MICAL2, HEPH, MYSM1, HOOK1, UBE3B, SLC67A2, MYO6, B3GNT5, LMBRD2, CCDC88C, TBL1XR1, GOLGA4, SOS1, SMCHD1, BRD10, ANKRD12, RP11-48O20.5, NT5C2, ERAP1, OCLN, FMR1,
GPRIN3, CDS1, LRRFIP1, UBN2, TLCD4, SLC26A2, CAST, SLC22A5, LMTK2, LARP4B, SCAF11, ABCD3, MAP3K1, RNF103, NAPEPLD, PDCD4, RP11-314N13.10, KDM3B, WASHC2C, PPP1R15B, PDE8A, DIAPH2, OTULINL, BIRC6, CGN,
KAT6A, PLEKHH1, CLINT1, SH3D19, PRRC2C, MTMR3, RNF19A, NSD3, MARF1, MIER3, ATP1A1, NCOA1, PDCD6IP, ARID4A, SNX13, ARHGAP26, ATP9A, DICER1, BIRC2, NCOA6, VPS36, CCNG2, RP11-284B18.3, ADD3
